Organism: Rattus norvegicus
Source: Rat Genome Database disease ontology annotations
Evidence codes: ISO sequence orthology

Genes annotated directly (2):
- Cdh1 (cadherin 1): ISO from ClinVar PMID:25741868
- Tbc1d24 (TBC1 domain family, member 24): ISO from OMIM; ISO from ClinVar PMID:18414213; ISO PMID:20797691; 1 more

Disease: Myoclonic Epilepsy, Familial Infantile
Identifier: DOID:9007063
Synonyms: EIM; FIME
Parent terms: is a Myoclonic Epilepsies
